endoplasmic reticulum unfolded protein response
Arabidopsis thaliana, Gene Ontology annotations

The series of molecular signals generated as a consequence of the presence of unfolded proteins in the endoplasmic reticulum (ER) or other ER-related stress; results in changes in the regulation of transcription and translation.

Identifier: GO:0030968
Synonyms: ER unfolded protein response; erUPR
Parent terms: is a response to endoplasmic reticulum stress; is a intracellular signal transduction; part of cellular response to unfolded protein
Child terms with annotated genes: IRE1-mediated unfolded protein response (3)
Aspect: biological process
Evidence codes: IBA biological aspect of ancestor; IDA direct assay; IEA electronic annotation; IEP expression pattern; IGI genetic interaction; IMP mutant phenotype

Genes annotated directly (20):
- AT1G33900 (P-loop containing nucleoside triphosphate hydrolases superfamily protein): acts upstream of or within, IGI with AT1G33880, AT1G33890, AT1G33900, AT1G33910 PMID:33221412
- AT1G33880 (Avirulence induced gene (AIG1) family protein): acts upstream of or within, IGI with AT1G33880, AT1G33890, AT1G33900, AT1G33910 PMID:33221412
- TIN1 (tunicamycin induced protein): involved in, IEP PMID:15978049; IEP PMID:20944397
- UTR3 (UDP-galactose transporter 3): involved in, IEP PMID:19906043
- AT5G47420 (Tryptophan RNA-binding attenuator protein-like protein): acts upstream of or within, IGI with AT4G17420 PMID:31375683
- AT1G33930 (P-loop containing nucleoside triphosphate hydrolases superfamily protein): acts upstream of or within, IGI with AT1G33880, AT1G33890, AT1G33900, AT1G33910 PMID:33221412
- OS9 (ER lectin-like protein): involved in, IEA; IBA
- LEW1 (Undecaprenyl pyrophosphate synthetase family protein): acts upstream of or within, IMP PMID:18612099
- BZIP28 (Basic-leucine zipper (bZIP) transcription factor family protein): acts upstream of or within, IGI with BZIP60 PMID:23869562
- AT1G33890 (Avirulence induced gene (AIG1) family protein): acts upstream of or within, IGI with AT1G33880, AT1G33890, AT1G33900, AT1G33910 PMID:33221412
- IRE1A (Endoribonuclease/protein kinase IRE1-like protein): acts upstream of or within, IGI with IRE1-1 PMID:21914012 | involved in, IEA
- AT4G17420 (Tryptophan RNA-binding attenuator protein-like protein): acts upstream of or within, IGI with AT5G47420 PMID:31375683
- IRE1-1 (inositol requiring 1-1): acts upstream of or within, IGI with IRE1A PMID:21914012 | involved in, IEA
- SVB (plant/protein (Protein of unknown function, DUF538)): acts upstream of or within, IGI with AT1G09310 PMID:37578504
- BZIP60 (basic region/leucine zipper motif 60): acts upstream of or within, IEP PMID:15781873; IMP PMID:19017746
- AT1G09310 (plant/protein (Protein of unknown function, DUF538)): acts upstream of or within, IGI with SVB PMID:37578504
- AT3G11870 (Endoribonuclease/protein kinase IRE1-like protein): involved in, IEA
- AT1G33910 (P-loop containing nucleoside triphosphate hydrolases superfamily protein): acts upstream of or within, IGI with AT1G33880, AT1G33890, AT1G33900, AT1G33910 PMID:33221412
- AGB1 (GTP binding protein beta 1): acts upstream of or within, IMP PMID:17360436
- UTR1 (UDP-galactose transporter 1): acts upstream of or within, IMP PMID:16467298 | involved in, IEP PMID:19906043

Genes annotated directly: involved in, IBA (18):
AT1G03070 AT1G50670 AT2G38025 AT4G02690 AT4G14730 AT4G15470 AT5G06830 AT5G43710 BIL4 BIP1 BIP2 BIP3 DER1 DER2.1 DER2.2 ERO1 ERO2 RBL15

Shown not to apply (1):
- RNL (RNAligase): involved in, IDA PMID:20844078
